Gene list: TMEM11
Species: Homo sapiens
Database: Enrichr library BioPlex 2017
Set type: proteins that physically interact with the named protein or belong to its complex
Resource: http://bioplex.hms.harvard.edu/

Genes (19):
- ADORA3 (adenosine A3 receptor)
- AGTR1 (angiotensin II receptor type 1)
- BCAM (basal cell adhesion molecule (Lutheran blood group))
- BNIP3 (BCL2 interacting protein 3)
- CD4 (CD4 molecule)
- IMPDH1 (inosine monophosphate dehydrogenase 1)
- IPPK (inositol-pentakisphosphate 2-kinase)
- LPAR1 (lysophosphatidic acid receptor 1)
- LRRC32 (leucine rich repeat containing 32)
- MAS1 (MAS1 proto-oncogene, G protein-coupled receptor)
- NTRK3 (neurotrophic receptor tyrosine kinase 3)
- P2RY8 (P2Y receptor family member 8)
- SDC2 (syndecan 2)
- SLC2A12 (solute carrier family 2 member 12)
- SLC39A12 (solute carrier family 39 member 12)
- SLC5A8 (solute carrier family 5 member 8)
- SLC7A1 (solute carrier family 7 member 1)
- ST8SIA3 (ST8 alpha-N-acetyl-neuraminide alpha-2,8-sialyltransferase 3)
- TMPRSS11A (transmembrane serine protease 11A)
